Organism: Homo sapiens
Source: Harmonizome
Gene-disease associations curated from genetic association studies

## arthritis, reactive; hiv infections; spondylitis, ankylosing
disease cluster belonging to disease group infection (Genetic Association Database)
Genes: HLA-B

## schizophrenia ; personality
disease cluster belonging to disease group psych (Genetic Association Database)
Genes: NRG1

## brain ischemia; coronary disease; myocardial infarction; stroke
disease cluster belonging to disease group cardiovascular (Genetic Association Database)
Genes: PPARG

## arrhythmogenic right ventricular dysplasia; syncope
disease cluster belonging to disease group cardiovascular (Genetic Association Database)
Genes: ACE

## hiv infections; hiv-associated lipodystrophy syndrome; [x]human immunodeficiency virus disease
disease cluster belonging to disease group infection (Genetic Association Database)
Genes: ADIPOQ, IL18, TNF

## anemia, refractory; anemia, sideroblastic; myelodysplastic syndromes; thrombocytosis
disease cluster belonging to disease group hematological (Genetic Association Database)
Genes: JAK2

## schizophrenia ; depression ; bipolar disorder
disease cluster belonging to disease group psych (Genetic Association Database)
Genes: ABCA13

## cystic fibrosis; p. aeruginosa infection
disease cluster belonging to disease group infection (Genetic Association Database)
Genes: CFTR, FCGR2A

## myocardial infarct; thrombosis, deep vein
disease cluster belonging to disease group cardiovascular (Genetic Association Database)
Genes: GP6

## myocardial infarction; thrombosis
disease cluster belonging to disease group cardiovascular (Genetic Association Database)
Genes: CYP2C19

## alcoholism; cocaine-related disorders; heroin dependence; substance-related disorders
disease cluster belonging to disease group chemdependency (Genetic Association Database)
Genes: OPRD1, OPRK1

## body mass; left ventricular function; blood pressure; left ventricular structure
disease cluster belonging to disease group cardiovascular (Genetic Association Database)
Genes: TH

## frontotemporal dementia and pick-like 3r and 4r tauopathy
disease cluster belonging to disease group neurological (Genetic Association Database)
Genes: MAPT

## focal nodular hyperplasia
Genes: CYP1A1

## cardiovascular diseases; insulin resistance; metabolic syndrome x; obesity
disease cluster belonging to disease group cardiovascular (Genetic Association Database)
Genes: IL18

## anemia, sickle cell; beta-thalassemia; sickle cell trait; thrombophilia
disease cluster belonging to disease group hematological (Genetic Association Database)
Genes: F2, F5

## congenital cataracts
A congenital cataract. (Human Phenotype Ontology, HP_0000519)
Genes: GCNT2

## hearing loss; syndrome
disease cluster belonging to disease group other (Genetic Association Database)
Genes: GJB2, GJB3, GJB6, MT-TS1, NR4A2, SLC26A4

## nephritis, interstitial
Genes: CYP2C19

## alzheimer's disease; coronary artery disease; diabetes, type 2; dementia, vascular
disease cluster belonging to disease group neurological (Genetic Association Database)
Genes: PON1, PON2

## obesity; postthrombotic syndrome; varicose veins; venous thrombosis
disease cluster belonging to disease group metabolic (Genetic Association Database)
Genes: F2, F5

## diabetes mellitus type ii; diabetes mellitus, type 2; pancreatitis, alcoholic; pancreatitis, chronic
disease cluster belonging to disease group metabolic (Genetic Association Database)
Genes: CFTR, SPINK1

## central nervous system relapse
disease cluster belonging to disease group neurological (Genetic Association Database)
Genes: ABCB1, GSTP1

## outcome after severe injury
disease cluster belonging to disease group other (Genetic Association Database)
Genes: HSPA1B, HSPA1L

## acromegaly; cardiovascular diseases; colonic diseases; osteoarthritis; osteoporosis; spinal fractures
disease cluster belonging to disease group developmental (Genetic Association Database)
Genes: GHR

## arterial occlusive diseases; thrombosis; venous thrombosis
disease cluster belonging to disease group cardiovascular (Genetic Association Database)
Genes: F2

## adenocarcinoma; barrett esophagus; esophageal neoplasms; esophagitis, peptic
disease cluster belonging to disease group cancer (Genetic Association Database)
Genes: NOS2, PTGS2

## factor vii deficiency
Genes: F7, F8

## activated protein c resistance; pulmonary embolism; pulmonary embolisms; venous thrombosis
disease cluster belonging to disease group cardiovascular (Genetic Association Database)
Genes: F5

## diabetic angiopathies; myocardial ischemia
disease cluster belonging to disease group unknown (Genetic Association Database)
Genes: NOS3


Collection: GAD Gene-Disease Associations
